Organism: Gallus gallus
Source: Gene Ontology annotations
Aspect: molecular function
Evidence codes: IEA electronic annotation

Genes annotated directly (2):
- CAD (carbamoyl-phosphate synthetase 2, aspartate transcarbamylase, and dihydroorotase): enables, IEA
- OTC: enables, IEA

GO term: carboxyl- or carbamoyltransferase activity
Catalysis of the transfer of a carboxyl- or carbamoyl group from one compound (donor) to another (acceptor).
Identifier: GO:0016743
Synonyms: carboxyl- and carbamoyltransferase activity
Parent terms: is a transferase activity, transferring one-carbon groups
Child terms with annotated genes: aspartate carbamoyltransferase activity (1); ornithine carbamoyltransferase activity (1)
